Organism: Rattus norvegicus
Source: Gene Ontology annotations
Aspect: biological process
Evidence codes: IEA electronic annotation; ISO sequence orthology

Genes annotated directly (3):
- Foxc1 (forkhead box C1): involved in, ISO
- Bcl2 (BCL2, apoptosis regulator): acts upstream of or within, ISO
- Alx1 (ALX homeobox 1): acts upstream of or within, ISO

Genes annotated directly: involved in, IEA; ISO (5):
Hey1 Hey2 Heyl Notch1 Tbx20

GO term: mesenchymal cell development
The process aimed at the progression of a mesenchymal cell over time, from initial commitment of the cell to its specific fate, to the fully functional differentiated cell.
Identifier: GO:0014031
Parent terms: is a cell development; part of mesenchymal cell differentiation
